Organism: Homo sapiens
Source: Gene Ontology annotations
Aspect: molecular function
Evidence codes: IBA biological aspect of ancestor; IDA direct assay; IEA electronic annotation; IMP mutant phenotype; TAS traceable author statement

Genes annotated directly (7):
- POMT1 (protein O-mannosyltransferase 1): contributes to, IEA | enables, TAS; IEA; IBA
- POMT2 (protein O-mannosyltransferase 2): enables, IEA; IBA
- TMEM260 (transmembrane protein 260): enables, IDA (has input MET; has input MST1R; part of protein maturation) PMID:37186866; IEA
- TMTC1 (transmembrane O-mannosyltransferase targeting cadherins 1): enables, IMP PMID:28973932; IEA
- TMTC2 (transmembrane O-mannosyltransferase targeting cadherins 2): enables, IMP PMID:28973932; IEA
- TMTC3 (transmembrane O-mannosyltransferase targeting cadherins 3): enables, IMP PMID:28973932; IEA
- TMTC4 (transmembrane O-mannosyltransferase targeting cadherins 4): enables, IMP PMID:28973932; IEA

Complexes and other annotated entities (1):
- POMT1-POMT2 O-mannosyltransferase complex: enables, IDA PMID:16698797

GO term: dolichyl-phosphate-mannose-protein mannosyltransferase activity
Catalysis of the reaction: dolichyl phosphate D-mannose + protein = dolichyl phosphate + O-D-mannosylprotein.
Identifier: GO:0004169
Synonyms: dolichyl-phosphate-mannose-protein O-mannosyltransferase activity; protein O-mannosyltransferase activity
Parent terms: is a mannosyltransferase activity; is a catalytic activity, acting on a protein
